regulation of intracellular signal transduction
Xenopus laevis, Gene Ontology annotations

Any process that modulates the frequency, rate or extent of intracellular signal transduction.

Identifier: GO:1902531
Synonyms: regulation of intracellular signaling cascade; regulation of intracellular signaling chain
Parent terms: is a regulation of signal transduction
Regulates: regulates intracellular signal transduction
Child terms with annotated genes: regulation of TOR signaling (47); regulation of intracellular steroid hormone receptor signaling pathway (3); regulation of hippo signaling (1); regulation of cytoplasmic pattern recognition receptor signaling pathway (10); regulation of canonical NF-kappaB signal transduction (51); regulation of MAPK cascade (73); regulation of calcium-mediated signaling (1); regulation of small GTPase mediated signal transduction (68); regulation of phosphatidylinositol 3-kinase/protein kinase B signal transduction (7); regulation of SMAD protein signal transduction (2); regulation of stress-activated protein kinase signaling cascade (6); regulation of protein kinase C signaling (1); regulation of endoplasmic reticulum unfolded protein response (4); regulation of non-canonical NF-kappaB signal transduction (2); regulation of signal transduction by p53 class mediator (7); regulation of cell cycle checkpoint (7); regulation of hypoxia-inducible factor-1alpha signaling pathway (1); negative regulation of intracellular signal transduction (76); positive regulation of intracellular signal transduction (138); regulation of SREBP signaling pathway (3); regulation of intrinsic apoptotic signaling pathway (9)
Aspect: biological process
Evidence codes: IEA electronic annotation

Genes annotated directly: acts upstream of or within, IEA (8):
crk.L, crk.S, mapkapk5.L, mapkapk5.S, nfat5.L, nfat5.S, stk4.L, stk4.S

Further genes annotated to more specific terms (292):
mtor.L, akap12.L, trim32.L, cyth2.L, brd4.S, lamtor2.L, ikbke.L, fbxo8.S, jak2.L, map2k1.S, arhgap29.L, git2.L, tbk1l.S, ndc80.S, spred2.L, rela.L, spring1.L, arhgap25.S, gadd45g.L, rell1.L, tank.L, mapk8ip2.S, gba1.L, sesn3.L, gmip.L,
ripk2.S, tifa.L, gdf6.L, fkbp1a.L, eda.S, rasa2.L, kics2.S, cyth1.S, sh3bp4.S, hcst.S, dusp1.S, kics2.L, rragc.S, lamtor4.S, efna1.S, rwdd3.L, meis3.S, bid.S, rasa3.L, rasa4.S, cdc42se2l.L, dusp10.L, tlr7.L, smyd2.S, taf3.S,
chn2.S, arhgap22.L, tmem127.S, sesn1.L, atad3a.S, meis3.L, plcg2.L, spring1.S, crkl.L, grm5.S, insig2.L, aida.S, nprl3.L, wnt11b.L, tsc2.L, myd88.S, tank.S, abra.L, rgn.L, gpr37l1.S, rasa3.S, tab1.S, arhgef10l.L, ern1.S, garem1.L,
dact1.L, edar.S, triap1.L, tnip1.S, tnfaip1.L, arhgap20.L, sack1d.L, wfs1.L, ern1.L, carm1.S, fem1b.L, tnfrsf19.S, spred3.L, ern2.S, map2k7.L, nprl2.S, arhgap20.S, pik3r5.S, fgf1.L, lamtor1.S, cul3.L, gpr37.L, tnip2.S, cdc42se1.S, arhgef10.L,
efna1.L, spred3.S, shoc2.S, castor1.L, brd4.L, usp10.S, sipa1.L, MGC145330.S, wdr24.L, nkiras2.L, hapstr1.S, abra.S, ralgapa2.S, smyd2.L, crkl.S, ralbp1.S, rragd.L, casr.S, cptp.L, arfgef1.L, lamtor3.L, traf4.L, abl1.S, gpatch3.L, cd81.L,
rasa4.L, mul1.L, hspa5.L, arhgap29.S, usp10.L, spdyc.L, pik3cg.S, spsb3.L, lpar1.S, ltbr.L, eda.L, sipa1l1.L, npffr2.L, ripk2.L, arhgap20b.L, ephb1.S, xiap.L, rabl3.S, eef1e1.L, arhgef10.S, cartptl.S, fbxw7.L, ywhaz.L, extl3.S, npffr2.S,
arhgap24.S, akt1s1.L, pde8a.L, rap1gap2.S, gpr137b.L, tlr3.L, map2k7.S, fbxo8.L, iqsec3.L, tmem74b.S, flcn.S, taok1.S, rragd.S, tnfrsf19.L, atad3a.L, git1.L, sh3bp4.L, rell1.S, rnf152.L, traf6.L, tbc1d7.L, mtdh.L, map3k7.S, castor2.L, triap1.S,
tmem127.L, sesn2.L, wnt11.S, tbk1l.L, hyou1.L, cartptl.L, taok2.L, spred2.S, rap1gap2.L, castor2.S, cdc42se2.S, cul3.S, lamtor5.S, dusp1.L, pik3r1.S, arfgef2.L, axin1.L, tcf21.L, anapc15.L, ripk1.L, fzd4.S, eda2r.L, pde8a.S, gadd45g.S, cyth4.L,
garem1.S, spdyc.S, atm.L, map2k1.L, myd88.L, irak1bp1.S, sh3rf1.S, syvn1.L, sipa1l3.L, aida.L, klhl22.L, cdc42se1.L, syvn1.S, prmt2.L, nkiras1.S, tifa.S, tnip1.L, sesn3.S, lurap1.L, map3k7.L, brcc3.L, cdc42se2.L, klhl22.S, ralgapa2.L, psd.S,
rasal1.L, arfgef1.S, samtor.S, tbk1.L, mtdh.S, sipa1l1.S, nfkbil1.L, hyou1.S, gpr37.S, tradd.L, rpa2.S, csnk1a1.L, arfgef3.S, ralgapb.L, map3k10.L, MGC145330.L, lamtor3l.L, ern2.L, extl3.L, akt1.S, tpr.S, taok3.L, fbxw7.S, git1.S, deptorl.S,
tnip3.L, cartpt.L, abhd8.L, edar.L, mak.L, tab1.L, arhgap45.L, spred1.L, iqsec3.S, mid1.L, traf2.L, iqsec2.S, lats2.S, akt1s1.S, slc15a4.L, rraga.S, traf5.L, pmepa1.L, gapdh.S, seh1l.L, tnip2.L, mapk8ip2.L, lamtor2.S, lurap1.S, lpar1.L,
sike1.L, taok1.L, seh1l.S, rnf152.S, pten.L, terf2ip.L, traf6.S, rraga.L, ralgapa1.L, chn1.L, dusp10.S, lats2.L, mapk8.L, arhgap25.L, cdc42se2l.S, fgf13.L, rell2.L
